Organism: Rattus norvegicus
Source: miEAA, MNDR mature

microRNAs (5):
- rno-miR-10b-5p
- rno-miR-148b-3p
- rno-miR-203a-3p
- rno-miR-362-3p
- rno-miR-503-5p

microRNA set: Cerebral hemorrhage traumatic
